sideroblastic anemia with B-cell immunodeficiency, periodic fevers, and developmental delay
Saccharomyces cerevisiae S288C, Alliance of Genome Resources disease annotations

A sideroblastic anemia characterized by onset of severe sideroblastic anemia in the neonatal period or infancy, has material basis in autosomal recessive inheritance of homozygous or compound heterozygous mutation in the TRNT1 gene on chromosome 3p26.

Identifier: DOID:0080209
Synonyms: SIFD
Parent terms: is a autosomal recessive disease; is a primary immunodeficiency disease; is a sideroblastic anemia; is a Fever; is a Developmental Disabilities
Evidence codes: IEA electronic annotation; ISS sequence or structural similarity

Associated genes (1):
- CCA1 (tRNA adenylyltransferase): implicated via orthology, IEA based on TRNT1 (Hsa) | implicated, ISS based on TRNT1 (Hsa) PMID:30959222
